GO term: ectodermal cell differentiation
Species: Macaca mulatta
Database: Gene Ontology annotations
Description: The process in which relatively unspecialized cells acquire specialized structural and/or functional features of an ectodermal cell. Differentiation includes the processes involved in commitment of a cell to a specific fate.
Identifier: GO:0010668
Parent terms: is a cell differentiation; part of ectoderm development
Aspect: biological process
Evidence codes: IEA electronic annotation

Genes annotated directly (2):
- ITGA6 (integrin subunit alpha 6): involved in, IEA
- ITGAM (integrin subunit alpha M): involved in, IEA
